# Overgrowth

Organism: Homo sapiens
Source: Human Phenotype Ontology gene annotations

Excessive postnatal growth which may comprise increased weight, increased length, and/or increased head circumference.

Genes with this phenotype in their diseases (48):
- TGFB3 (transforming growth factor beta 3): Rienhoff syndrome (OMIM:615582, 1/1)
- GPR101 (G protein-coupled receptor 101): Chromosome Xq26.3 Duplication Syndrome (OMIM:300942, 1/1)
- ESR1 (estrogen receptor 1): Estrogen resistance syndrome (ORPHA:785, very frequent)
- AKT1 (AKT serine/threonine kinase 1): Proteus syndrome (ORPHA:744, very frequent)
- FIBP (FGF1 intracellular binding protein): tall stature-intellectual disability-renal anomalies syndrome (OMIM:617107, 1/1)
- HNRNPK (heterogeneous nuclear ribonucleoprotein K): Neurodevelopmental disorder-craniofacial dysmorphism-cardiac defect-skeletal anomalies syndrome due to a point mutation (ORPHA:453504, occasional); Neurodevelopmental disorder-craniofacial dysmorphism-cardiac defect-skeletal anomalies syndrome due to 9q21.3 microdeletion (ORPHA:352665, occasional)
- HSPG2 (heparan sulfate proteoglycan 2): Silverman-Handmaker type dyssegmental dysplasia (OMIM:224410)
- SUZ12 (SUZ12 polycomb repressive complex 2 subunit): Imagawa-Matsumoto syndrome (OMIM:618786, 12/13)
- RTL1 (retrotransposon Gag like 1): Kagami-Ogata syndrome due to maternal 14q32.2 hypermethylation (ORPHA:254534, occasional); Kagami-Ogata syndrome due to paternal uniparental disomy of chromosome 14 (ORPHA:96334, very rare)
- H3-3B (H3.3 histone B): Bryant-Li-Bhoj neurodevelopmental syndrome 2 (OMIM:619721, 2/13)
- EZH2 (enhancer of zeste 2 polycomb repressive complex 2 subunit): Weaver syndrome (OMIM:277590, 3/3)
- FBLN5 (fibulin 5): cutis laxa, autosomal recessive, type 1A (OMIM:219100)
- DICER1 (dicer 1, ribonuclease III): global developmental delay - lung cysts - overgrowth - Wilms tumor syndrome (OMIM:618272, 2/2)
- ARHGEF9 (Cdc42 guanine nucleotide exchange factor 9): developmental and epileptic encephalopathy, 8 (OMIM:300607, 1/2)
- NRAS (NRAS proto-oncogene, GTPase): linear nevus sebaceous syndrome (OMIM:163200)
- EED (embryonic ectoderm development): Cohen-Gibson syndrome (OMIM:617561, 1/1)
- PIGA (phosphatidylinositol glycan anchor biosynthesis class A): multiple congenital anomalies-hypotonia-seizures syndrome 2 (OMIM:300868); NEURODEVELOPMENTAL DISORDER WITH EPILEPSY AND HEMOCHROMATOSIS (OMIM:301072, 1/6)
- DNMT3A (DNA methyltransferase 3 alpha): Tatton-Brown-Rahman overgrowth syndrome (OMIM:615879, 1/1)
- HERC1 (HECT and RLD domain containing E3 ubiquitin protein ligase family member 1): Megalencephaly-severe kyphoscoliosis-overgrowth syndrome (ORPHA:457359, very frequent)
- PDGFRB (platelet derived growth factor receptor beta): skeletal overgrowth-craniofacial dysmorphism-hyperelastic skin-white matter lesions syndrome (OMIM:616592, 2/2)
- SOST (sclerostin): sclerosteosis 1 (OMIM:269500)
- GeneID:105259599: Beckwith-Wiedemann syndrome (OMIM:130650)
- KDM2B (lysine demethylase 2B): neurodevelopmental disorder with congenital cardiac defects and variable renal and ocular abnormalities (OMIM:621474, 1/1)
- KCNQ1OT1 (KCNQ1 opposite strand/antisense transcript 1): Beckwith-Wiedemann syndrome (OMIM:130650)
- NFIX (nuclear factor I X): Malan overgrowth syndrome (OMIM:614753, 3/3)
- GPC3 (glypican 3): Simpson-Golabi-Behmel syndrome type 1 (OMIM:312870, 4/7)
- KMT2C (lysine methyltransferase 2C): Kleefstra syndrome due to a point mutation (ORPHA:261652, frequent)
- KRAS (KRas proto-oncogene, GTPase): linear nevus sebaceous syndrome (OMIM:163200)
- HRAS (HRas proto-oncogene, GTPase): linear nevus sebaceous syndrome (OMIM:163200); Costello syndrome (OMIM:218040)
- PIK3R2 (phosphoinositide-3-kinase regulatory subunit 2): megalencephaly-polymicrogyria-polydactyly-hydrocephalus syndrome 1 (OMIM:603387, 2/11)
- NSD1 (nuclear receptor binding SET domain protein 1): Sotos syndrome (OMIM:117550, 3/8)
- SPIN4 (spindlin family member 4): Lui-Jee-Baron syndrome (OMIM:301114, 1/1)
- FAM20A (FAM20A golgi associated secretory pathway pseudokinase): amelogenesis imperfecta type 1G (OMIM:204690)
- PIK3CA (phosphatidylinositol-4,5-bisphosphate 3-kinase catalytic subunit alpha): CLOVES syndrome (OMIM:612918); Hemihyperplasia-multiple lipomatosis syndrome (ORPHA:276280, obligate); megalencephaly-capillary malformation-polymicrogyria syndrome (OMIM:602501); 2 more
- NF1 (neurofibromin 1): neurofibromatosis type 1 (OMIM:162200)
- KCNQ1 (potassium voltage-gated channel subfamily Q member 1): Beckwith-Wiedemann syndrome (OMIM:130650)
- EFEMP2 (EGF-like fibulin extracellular matrix protein 2): cutis laxa, autosomal recessive, type 1B (OMIM:614437, 1/1)
- HECTD4 (HECT domain E3 ubiquitin protein ligase 4): neurodevelopmental disorder with seizures, spasticity, and complete or partial agenesis of the corpus callosum (OMIM:620250, 1/7)
- MEG3 (maternally expressed 3): Kagami-Ogata syndrome due to maternal 14q32.2 hypermethylation (ORPHA:254534, occasional); Kagami-Ogata syndrome due to paternal uniparental disomy of chromosome 14 (ORPHA:96334, very rare)
- PTEN (phosphatase and tensin homolog): macrocephaly-autism syndrome (OMIM:605309, 1/3)
- EHMT1 (euchromatic histone lysine methyltransferase 1): Kleefstra syndrome due to a point mutation (ORPHA:261652, frequent)
- SETD2 (SET domain containing 2, histone lysine methyltransferase): Luscan-Lumish syndrome (OMIM:616831)
- CDKN1C (cyclin dependent kinase inhibitor 1C): Beckwith-Wiedemann syndrome (OMIM:130650)
- RNF135 (ring finger protein 135): Overgrowth-macrocephaly-facial dysmorphism syndrome (ORPHA:137634, very frequent)
- DLK1 (delta like non-canonical Notch ligand 1): Kagami-Ogata syndrome due to maternal 14q32.2 hypermethylation (ORPHA:254534, occasional); Kagami-Ogata syndrome due to paternal uniparental disomy of chromosome 14 (ORPHA:96334, very rare)
- KDM6B (lysine demethylase 6B): neurodevelopmental disorder with coarse facies and mild distal skeletal abnormalities (OMIM:618505, 1/1)
- CAMK2A (calcium/calmodulin dependent protein kinase II alpha): intellectual developmental disorder, autosomal dominant 53 (OMIM:617798, 1/14)
- IGF2 (insulin like growth factor 2): Beckwith-Wiedemann syndrome (OMIM:130650)

Genes in whose patients this phenotype was looked for and not seen (1):
- SETD2 : autosomal dominant intellectual developmental disorder 70 (OMIM:620157, 0/3); Rabin-Pappas syndrome (OMIM:620155, 0/12)

Identifier: HP:0001548
Synonyms: General overgrowth
Parent terms: is a Tall stature
